GO term: positive regulation of macrophage proliferation
Species: Rattus norvegicus
Database: Gene Ontology annotations
Description: Any process that activates or increases the frequency, rate or extent of macrophage proliferation.
Identifier: GO:0120041
Parent terms: is a positive regulation of leukocyte proliferation; is a regulation of macrophage proliferation
Regulates: positively regulates macrophage proliferation
Aspect: biological process
Evidence codes: IMP mutant phenotype; ISO sequence orthology

Genes annotated directly (2):
- Csf1 (colony stimulating factor 1): involved in, IMP PMID:8304053
- Csf1r (colony stimulating factor 1 receptor): acts upstream of, ISO | involved in, IMP PMID:18987110; IMP PMID:24056626

Genes annotated directly: acts upstream of, ISO (4):
- Ptk2 (protein tyrosine kinase 2)
- Il34 (interleukin 34)
- Mapk1 (mitogen activated protein kinase 1)
- Mapk3 (mitogen activated protein kinase 3)
